Organism: Danio rerio
Source: Alliance of Genome Resources disease annotations
Evidence codes: IEA electronic annotation

Associated genes (2):
- adka: implicated via orthology, IEA based on ADK (Hsa)
- adkb: implicated via orthology, IEA based on ADK (Hsa)

Disease: hypermethioninemia due to adenosine kinase deficiency
A hypermethioninemia characterized by autosomal recessive inheritance of developmental delay, early-onset seizures, mild dysmorphic features, and characteristic biochemical anomalies, including persistent hypermethioninemia that has material basis in homozygous mutation in the ADK gene on chromosome 10q22.
Identifier: DOID:0111038
Synonyms: ADENOSINE KINASE DEFICIENCY; ADK hypermethioninemia; ADK-related condition; autosomal recessive mental retardation 8; hypermethioninemia encephalopathy due to adenosine kinase deficiency; hypermethioninemia encephalopathy due to ADK deficiency
Parent terms: is a hypermethioninemia; is a intellectual disability; is a visual epilepsy; is a Developmental Disabilities
